# tumor necrosis factor-mediated signaling pathway

Organism: Xenopus laevis
Source: Gene Ontology annotations
Aspect: biological process
Evidence codes: IEA electronic annotation; ISS sequence or structural similarity

The series of molecular signals initiated by tumor necrosis factor binding to its receptor on the surface of a cell, and ending with the regulation of a downstream cellular process, e.g. transcription.

Genes annotated directly (1):
- foxo3.L (forkhead box O3 L homeolog): acts upstream of or within, ISS

Genes annotated directly: acts upstream of or within, IEA (4):
- traf3.L (TNF receptor associated factor 3 L homeolog)
- traf2.S (TNF receptor associated factor 2 S homeolog)
- traf3.S (TNF receptor associated factor 3 S homeolog)
- traf2.L (TNF receptor associated factor 2 L homeolog)

Identifier: GO:0033209
Synonyms: tumor necrosis factor-mediated signalling pathway
Parent terms: is a cytokine-mediated signaling pathway; part of cellular response to tumor necrosis factor
